CARBACYCLIN
Homo sapiens, Probes & Drugs

Targets (11):
- TBXA2R (thromboxane A2 receptor): agonist; biochemical pActivity 4.7
- PTGFR (prostaglandin F receptor): agonist; biochemical pActivity 6.45
- PTGDR (prostaglandin D2 receptor): agonist; biochemical pActivity 6.9
- PTGER2 (prostaglandin E receptor 2): agonist; biochemical pActivity 6.0
- PPARA (peroxisome proliferator activated receptor alpha): biochemical pActivity 6.24
- PPARG (peroxisome proliferator activated receptor gamma): biochemical pActivity 5.1
- PPARD (peroxisome proliferator activated receptor delta): biochemical pActivity 5.68
- PTGER4 (prostaglandin E receptor 4): agonist; biochemical pActivity 6.5
- PTGIR (prostaglandin I2 receptor): agonist; biochemical pActivity 6.55
- PTGER1 (prostaglandin E receptor 1): agonist; biochemical pActivity 7.6
- PTGER3 (prostaglandin E receptor 3): agonist; biochemical pActivity 7.85
